GO term: regulation of miRNA-mediated gene silencing
Species: Canis lupus familiaris
Database: Gene Ontology annotations
Description: A process that modulates the rate, frequency, or extent of the downregulation of gene expression through the action of microRNAs (miRNAs).
Identifier: GO:0060964
Synonyms: regulation of gene silencing by microRNA; regulation of gene silencing by miRNA
Parent terms: is a regulation of post-transcriptional gene silencing by regulatory ncRNA
Regulates: regulates miRNA-mediated post-transcriptional gene silencing
Child terms with annotated genes: negative regulation of miRNA-mediated gene silencing (6); positive regulation of miRNA-mediated gene silencing (7)
Aspect: biological process
Evidence codes: IEA electronic annotation

Genes annotated directly (3):
- LOC119876038 (protein lin-28 homolog A): involved in, IEA
- MAEL (maelstrom spermatogenic transposon silencer): involved in, IEA
- LIN28B (lin-28 homolog B): involved in, IEA

Further genes annotated to more specific terms (13):
- BMP4 (bone morphogenetic protein 4)
- BCDIN3D (BCDIN3 domain containing RNA methyltransferase)
- TRUB1 (TruB pseudouridine synthase family member 1)
- DND1 (DND microRNA-mediated repression inhibitor 1)
- STAT3 (signal transducer and activator of transcription 3)
- ELOB (elongin B)
- TIAL1 (TIA1 cytotoxic granule associated RNA binding protein like 1)
- DGCR8 (DGCR8 microprocessor complex subunit)
- TGFB1 (transforming growth factor beta 1)
- TENT2 (terminal nucleotidyltransferase 2)
- PUM2 (pumilio RNA binding family member 2)
- ZFP36 (ZFP36 ring finger protein)
- ZC3H10 (zinc finger CCCH-type containing 10)
